Transcription factor: OLIG1 (oligodendrocyte transcription factor 1)
Species: Homo sapiens
Database: ChEA3 tissue library, lymphatic
Content: genes co-expressed with the factor in samples of this tissue

Co-expressed genes (300):
PROK1, RP1-13D10.3, ABHD17AP4, RP11-753B7.2, PSMD7P1, S100A11P1, RP11-486O13.3, MTND4P22, CTD-2555K7.3, ICE2P2, KRT18P47, RP11-1134I14.4, POM121L8P, USP12PY, KRT18P36, RP11-543P15.1, BTNL8, RP11-460N20.7, UBE2V1P2, RP11-302B13.5, HS6ST1P1, RP11-355K23B.1, HNRNPCP3, RP11-446E9.1, CTD-2207O23.10,
RP11-356C4.6, UBQLN4P1, CMTM5, SLC16A6P1, SIRPAP1, RP13-228J13.8, C11orf42, ATP5MC2P4, RP11-172F4.2, RP11-775J23.2, RPS4XP13, BEND3P2, SH3GL1P2, AC115617.2, SUCLG2P2, HNRNPKP4, AC068044.1, CTD-3035D6.1, ADGRE3, RP11-350J20.9, SP3P, BMS1P9, C19orf73, TAS2R13, SNHG28,
RP5-979D14.1, IGLC5, ITLN1, RP11-56B16.1, AC006014.7, CDKL4, ENPP7P11, ACP4, FANCD2OS, RPL12P11, SEC14L4, CTD-2014B16.2, EGLN1P1, AC111200.2, SLC34A3, DACH2, FAM227B, KCNH5, NANOGNB, CTD-3148I10.9, NDST4, PCDHGB8P, AC105339.1, AC112497.1, UNC5A,
RGPD4, RP11-386M24.4, UNGP1, TERB2, RP11-673D15.8, GCLC, RP11-51L5.5, TREH, CLEC4D, GGNBP1, CRISP3, CDC20B, IPO7P1, RP5-837I24.1, GP5, RP11-737O24.3, AP000295.9, AL049794.1, RP11-390M11.1, RAD51L3-RFFL, SAMD5, MAGEB10, NKX3-2, CHRNB4, PEAK3,
NUTM2E, OBSCN-AS1, TSPAN19, HCN1, CTD-2021A8.3, SERBP1P1, C10orf105, PANX2, SEPTIN14, AC006946.12, RP11-34P1.1, CLEC4E, LGI1, SLC36A3, SLED1, RP11-628J14.1, AC136289.1, GPR35, BMS1P11, DAND5, ODAPH, TAF1A, SLC6A17, AC004980.10, ST20-MTHFS,
SPSB2, HOATZ, P2RX6, RP11-153M7.3, BANF1P3, CLEC4F, NHLRC4, AP4S1, OTUD6A, TADA2A, LLPH, RPL3L, OTOG, NELFCD, MYOZ3, PADI4, OLA1P2, SLC37A2, FAM178B, HSP90AA4P, AGBL1, C8orf34, MAP2K4, BSN, TAS2R43,
CALM2P2, DLG2, PGLYRP1, TNXA, PPT2-EGFL8, SCN2B, TPTE2P6, FERP1, CFAP119, RP11-77K12.1, FOLR3, TMEM121, CCDC40, SLC24A4, RP11-820K3.3, ASPHD2, CD300LB, MDS2, ANKRD36BP1, CYP2D7, PTGES3L, TRPV4, PCDHB15, ACSM6, LOXL1,
ZNF429, KBTBD12, AC004386.4, CLDN16, PHYH, CHUK, SC22CB-1E7.1, AC026248.1, MAK, CYP21A1P, ENKD1, BEST1, ZNF575, NIM1K, CASTOR3P, ARPC3P5, AC005822.1, JAK2, CIART, CYB561D1, TRPM2, RP11-174O3.3, AC083899.1, C2orf76, RP11-266L9.1,
LGMNP1, B3GNT8, DZIP1L, TXNL4A, ISLR2, MAPK13, PROB1, MEGF9, RP11-1305N21.3, TVP23A, AC004951.5, CCDC134, SLC30A10, RP11-34P13.15, BCRP2, BLOC1S3, ACTL10, APOF, MIR1915HG, ZNF565, DNAJB12, ZP3, CENPUP2, NEURL2, MTO1,
MYH3, RP1L1, HCG4P7, ADRA1D, CXCR1, FUT1, CTD-3006G17.2, NATD1, RFTN2, PM20D1, FRAT2, OLAH, BCL2L14, CCDC34, AZU1, KLHL27, HYCC2, KCTD19, DLK2, ZFAND6, C1DP1, CDH18, C2orf15, CXCR2, LMTK1,
RP11-169L17.3, INSRR, HMMR, SLC2A14, TEX101, GLIPR1L2, RP11-613M10.8, ZNF724, P2RY2, TMEM17, CRLF2, TRBV10-3, DTX2P1, CAMP, CTC-559E9.6, EIF4EP2, TLCD3B, CLCN3P1, DNAJC30, GPR27, KLHL35, KLF1, CEP104, COX18, CYP1A2,
TMC5, ATP6V1E1, SPRYD7, CLEC7A, NANOS1, FAM216A, NAMPTP1, SLC7A8, RP4-673D20.3, CEACAM4, CHST1, H4C15, TOR1B, LRRTM2, FPR1, TRMT61A, RP11-293B7.1, IRS2, CH17-260O16.1, NUP43, TTLL11, GCM1, SLC29A4, SLC38A6, ANKUB1
